Organism: Mus musculus
Source: MSigDB 2026.2.Mm, GO biological process

Members (35):
- Angpt1 (angiopoietin 1)
- Apoa1 (apolipoprotein A-I)
- Apoa2 (apolipoprotein A-II)
- Arg1 (arginase, liver)
- Bcl6 (B cell leukemia/lymphoma 6)
- Bst2 (bone marrow stromal cell antigen 2)
- Cd22 (CD22 antigen)
- Cd96 (CD96 antigen)
- Cuedc2 (CUE domain containing 2)
- Fcgr2b (Fc receptor, IgG, low affinity IIb)
- Foxp3 (forkhead box P3)
- Hfe (homeostatic iron regulator)
- Hmox1 (heme oxygenase 1)
- Ifnb1 (interferon beta 1, fibroblast)
- Il10 (interleukin 10)
- Il13ra2 (interleukin 13 receptor, alpha 2)
- Il33 (interleukin 33)
- Irak3 (interleukin-1 receptor-associated kinase 3)
- Jak3 (Janus kinase 3)
- Lilrb4a (leukocyte immunoglobulin-like receptor, subfamily B, member 4A)
- Ndfip1 (Nedd4 family interacting protein 1)
- Parp3 (poly (ADP-ribose) polymerase family, member 3)
- Prkdc (protein kinase, DNA activated, catalytic polypeptide)
- Siglecg (sialic acid binding Ig-like lectin G)
- Slamf1 (signaling lymphocytic activation molecule family member 1)
- Smad7 (SMAD family member 7)
- Tbx21 (T-box 21)
- Tgfb1 (transforming growth factor, beta 1)
- Tgfb2 (transforming growth factor, beta 2)
- Tgfb3 (transforming growth factor, beta 3)
- Tmbim6 (transmembrane BAX inhibitor motif containing 6)
- Tnf (tumor necrosis factor)
- Vpreb3 (V-set pre-B cell surrogate light chain 3)
- Vsir (V-set immunoregulatory receptor)
- Zpbp2 (zona pellucida binding protein 2)

Gene set: GOBP_NEGATIVE_REGULATION_OF_PRODUCTION_OF_MOLECULAR_MEDIATOR_OF_IMMUNE_RESPONSE
negative regulation of production of molecular mediator of immune response
Exact source: GO:0002701
